Organism: Xenopus laevis
Source: Alliance of Genome Resources disease annotations
Evidence codes: IEA electronic annotation

Associated genes (2):
- lmna.L (lamin A/C L homeolog): implicated via orthology, IEA based on LMNA (Hsa)
- lmna.S (lamin A/C S homeolog): implicated via orthology, IEA based on LMNA (Hsa)

Disease: restrictive dermopathy 2
A restrictive dermopathy that has material basis in heterozygous mutation in the LMNA gene on chromosome 1q22.
Identifier: DOID:0070370
Synonyms: lethal restrictive dermopathy 2; RSDM2
Parent terms: is a restrictive dermopathy
